myasthenic
Homo sapiens, Harmonizome dataset GeneRIF Biological Term Annotations

Set type: biological term
Association: gene-biological term associations from literature-supported statements describing functions of genes
Measurement: association by literature curation

Genes (18):
- AGRN (agrin)
- ALG14 (ALG14 UDP-N-acetylglucosaminyltransferase subunit)
- ALG2 (ALG2 alpha-1,3/1,6-mannosyltransferase)
- CHRNA1 (cholinergic receptor nicotinic alpha 1 subunit)
- CHRNE (cholinergic receptor nicotinic epsilon subunit)
- COLQ (collagen like tail subunit of asymmetric acetylcholinesterase)
- DOK7 (docking protein 7)
- DPAGT1 (dolichyl-phosphate N-acetylglucosaminephosphotransferase 1)
- DPYSL5 (dihydropyrimidinase like 5)
- ERC1 (ELKS/RAB6-interacting/CAST family member 1)
- IL10 (interleukin 10)
- MUSK (muscle associated receptor tyrosine kinase)
- PLEC (plectin)
- RAPSN (receptor associated protein of the synapse)
- SCN4A (sodium voltage-gated channel alpha subunit 4)
- SOX1 (SRY-box transcription factor 1)
- SYT2 (synaptotagmin 2)
- TNF (tumor necrosis factor)
